Organism: Sus scrofa
Source: Gene Ontology annotations
Aspect: cellular component
Evidence codes: IEA electronic annotation

Genes annotated directly (1):
- UBE2V2 (ubiquitin conjugating enzyme E2 V2): part of, IEA

GO term: UBC13-MMS2 complex
A heterodimeric ubiquitin conjugating enzyme complex that catalyzes assembly of K63-linked polyubiquitin chains. In Saccharomyces cerevisiae, the complex comprises Ubc13p and Mms2p; in human it comprises UBE2N and UBE2V1/UBE2V2; and in plants UBC35/UBC36 and UEV1A/UEV1B/UEV1C/UEV1D-4.
Identifier: GO:0031372
Synonyms: BEN-UEV1A complex
Parent terms: is a ubiquitin conjugating enzyme complex
